Phenotype: abnormally disorganized myotome
Species: Xenopus laevis
Database: Xenbase phenotype annotations
Description: Abnormal(ly) disorganized of myotome (Temporary definition).
Identifier: XPO:0115471

Genes whose perturbation gives this phenotype (6):
- celf1.L (CUGBP Elav-like family member 1 L homeolog): morpholino injection PMID:27144987
- celf1.S (CUGBP Elav-like family member 1 S homeolog): morpholino injection PMID:27144987
- sh3bgr.L (SH3 domain binding glutamate-rich protein L homeolog): mRNA injection PMID:26116879
- sh3bgr.S (SH3 domain binding glutamate-rich protein S homeolog): mRNA injection PMID:26116879
- tcf15.L (transcription factor 15 L homeolog): morpholino injection PMID:26010523
- tcf15.S (transcription factor 15 S homeolog): morpholino injection PMID:26010523
